MP_THIN_INTERVENTRICULAR_SEPTUM
Mus musculus, MSigDB 2026.2.Mm, Mammalian Phenotype Ontology

decreased thickness of the wall between the two lower chambers of the heart

Exact source: MP:0010725

Members (24):
- Rbpms (RNA binding protein gene with multiple splicing)
- Ryr2 (ryanodine receptor 2, cardiac)
- Mrgprd (MAS-related GPR, member D)
- Fam120b (family with sequence similarity 120, member B)
- Myl2 (myosin, light polypeptide 2, regulatory, cardiac, slow)
- Efna1 (ephrin A1)
- Klk1 (kallikrein 1)
- Hoxb4 (homeobox B4)
- Pmm2 (phosphomannomutase 2)
- Agtr2 (angiotensin II receptor, type 2)
- Kdm6a (lysine (K)-specific demethylase 6A)
- Myh10 (myosin, heavy polypeptide 10, non-muscle)
- Pparg (peroxisome proliferator activated receptor gamma)
- Casz1 (castor zinc finger 1)
- Sh3pxd2b (SH3 and PX domains 2B)
- Men1 (multiple endocrine neoplasia 1)
- Pdlim3 (PDZ and LIM domain 3)
- Txnrd2 (thioredoxin reductase 2)
- Cav1 (caveolin 1, caveolae protein)
- Jup (junction plakoglobin)
- Mylk3 (myosin light chain kinase 3)
- Pgap2 (post-GPI attachment to proteins 2)
- Opa3 (optic atrophy 3)
- Ppp2r5c (protein phosphatase 2, regulatory subunit B', gamma)
